Gene list: 5-methyltetrahydrofolate
Species: Homo sapiens
Database: Harmonizome dataset CTD Gene-Chemical Interactions
Description: A group of heterocyclic compounds based on the 5-methyl-5,6,7,8-tetrahydropteroic acid skeleton conjugated with one or more L-glutamic acid or L-glutamate units. (Chemical Entities of Biological Interest Ontology, CHEBI_20612)
Link: http://ctdbase.org/detail.go?type=chem&acc=C005984
Set type: chemical
Association: gene-chemical associations by manual literature curation
Measurement: association by literature curation

Genes (9):
ALDH1L1 FOLR1 GNMT MTHFR MTR MTRR PCNA SLC19A1 SLC46A1
